# guanylyltransferase activity

Organism: Canis lupus familiaris
Source: Gene Ontology annotations
Aspect: molecular function
Evidence codes: IEA electronic annotation

Catalysis of the transfer of a guanylyl group to an acceptor.

Genes annotated directly (2):
- TENT4A (terminal nucleotidyltransferase 4A): enables, IEA
- TENT4B (terminal nucleotidyltransferase 4B): enables, IEA

Further genes annotated to more specific terms (6):
THG1L RNGTT GMPPB FPGT GDPGP1 TSLIG1

Identifier: GO:0070568
Parent terms: is a nucleotidyltransferase activity
Child terms with annotated genes: mannose-1-phosphate guanylyltransferase (GTP) activity (1); RNA guanylyltransferase activity (2); protein guanylyltransferase activity (1); fucose-1-phosphate guanylyltransferase activity (1); GDP-D-glucose phosphorylase activity (1)
